Organism: Homo sapiens
Source: Enrichr library TISSUES Curated 2025
Set type: genes or proteins expressed in a tissue or cell type
Resource: https://tissues.jensenlab.org/Search

Genes (47):
- NPRL3 (NPR3 like, GATOR1 complex subunit)
- CASQ1 (calsequestrin 1)
- BATF2 (basic leucine zipper ATF-like transcription factor 2)
- AMPD1 (adenosine monophosphate deaminase 1)
- DECR1 (2,4-dienoyl-CoA reductase 1)
- P2RY2 (purinergic receptor P2Y2)
- RNF103-CHMP3 (RNF103-CHMP3 readthrough)
- NACA (nascent polypeptide associated complex subunit alpha)
- CNN1 (calponin 1)
- RRAS2 (RAS related 2)
- IVD (isovaleryl-CoA dehydrogenase)
- ABLIM1 (actin binding LIM protein 1)
- SP8 (Sp8 transcription factor)
- LRRC10 (leucine rich repeat containing 10)
- TGDS (TDP-glucose 4,6-dehydratase)
- TRAPPC2L (trafficking protein particle complex subunit 2L)
- G3BP1 (G3BP stress granule assembly factor 1)
- ANGPTL5 (angiopoietin like 5)
- PSMD3 (proteasome 26S subunit, non-ATPase 3)
- CRIP2 (cysteine rich protein 2)
- PCK1 (phosphoenolpyruvate carboxykinase 1)
- MYOT (myotilin)
- PAQR9 (progestin and adipoQ receptor family member 9)
- PXDNL (peroxidasin like)
- CA3 (carbonic anhydrase 3)
- RILPL1 (Rab interacting lysosomal protein like 1)
- CAVIN4 (caveolae associated protein 4)
- ZNF644 (zinc finger protein 644)
- FDFT1 (farnesyl-diphosphate farnesyltransferase 1)
- CHRND (cholinergic receptor nicotinic delta subunit)
- SPATS2L (spermatogenesis associated serine rich 2 like)
- RCOR3 (REST corepressor 3)
- UGT2B4 (UDP glucuronosyltransferase family 2 member B4)
- MAVS (mitochondrial antiviral signaling protein)
- MPDU1 (mannose-P-dolichol utilization defect 1)
- ZCCHC9 (zinc finger CCHC-type containing 9)
- HEXIM1 (HEXIM P-TEFb complex subunit 1)
- CPEB1 (cytoplasmic polyadenylation element binding protein 1)
- SMCO1 (single-pass membrane protein with coiled-coil domains 1)
- CD8A (CD8 subunit alpha)
- NRN1 (neuritin 1)
- WDR41 (WD repeat domain 41)
- LMOD3 (leiomodin 3)
- LDHD (lactate dehydrogenase D)
- TMEM143 (transmembrane protein 143)
- DPF2 (double PHD fingers 2)
- GAS2 (growth arrest specific 2)

Gene list: PERICARDIUM
